Organism: Homo sapiens
Source: Enrichr library Virus-Host PPI P-HIPSTer 2020
Set type: human proteins that interact, or are predicted to interact, with a virus or viral protein
Resource: http://phipster.org/

Genes (978):
A6NKZ8, A8MQB9, A8MYG8, AAK1, ABHD17B, ABI1, ABI3, ABL1, ABL2, ABLIM2, ABTB1, ABTB2, ABTB3, ACAP1, ACAP2, ACAP3, ACBD6, ACIN1, ACVR1C, ADAP1, AFDN, AGAP1, AGAP11, AGAP2, AGAP3,
AGAP4, AGAP5, AGAP6, AGAP7P, AHI1, AKT1, AKT3, ALX4, ANK1, ANK2, ANK3, ANKAR, ANKDD1A, ANKDD1B, ANKEF1, ANKFN1, ANKFY1, ANKHD1, ANKIB1, ANKK1, ANKLE1, ANKLE2, ANKMY1, ANKMY2, ANKRA2,
ANKRD1, ANKRD10, ANKRD11, ANKRD12, ANKRD13A, ANKRD13B, ANKRD13C, ANKRD16, ANKRD17, ANKRD18A, ANKRD18B, ANKRD19P, ANKRD2, ANKRD20A1, ANKRD20A2P, ANKRD20A3P, ANKRD20A4P, ANKRD20A5P, ANKRD20A8P, ANKRD22, ANKRD23, ANKRD24, ANKRD26, ANKRD26P1, ANKRD27,
ANKRD28, ANKRD29, ANKRD30A, ANKRD30B, ANKRD30BL, ANKRD31, ANKRD33, ANKRD33B, ANKRD34A, ANKRD34B, ANKRD34C, ANKRD35, ANKRD36, ANKRD36B, ANKRD36C, ANKRD37, ANKRD39, ANKRD40, ANKRD42, ANKRD44, ANKRD45, ANKRD46, ANKRD49, ANKRD50, ANKRD52,
ANKRD53, ANKRD54, ANKRD55, ANKRD6, ANKRD60, ANKRD61, ANKRD62, ANKRD63, ANKRD65, ANKRD66, ANKRD7, ANKRD9, ANKS1A, ANKS1B, ANKS3, ANKS4B, ANKS6, ANKZF1, ANTXR1, ANTXRL, AP1B1, AP1G1, AP1G2, AP2A1, AP2A2,
AP2B1, APP, AR, ARAP1, ARHGAP10, ARHGAP17, ARHGAP23, ARHGAP26, ARHGAP4, ARHGAP44, ARHGEF11, ARHGEF16, ARHGEF17, ARHGEF19, ARHGEF26, ARHGEF28, ARHGEF37, ARHGEF4, ARL13B, ARRB2, ARTN, ARX, ASAP1, ASAP2, ASAP3,
ASB1, ASB10, ASB11, ASB12, ASB13, ASB14, ASB15, ASB16, ASB18, ASB2, ASB3, ASB4, ASB5, ASB6, ASB7, ASB8, ASB9, ASPG, ASZ1, ATM, ATP1B1, AURKA, AURKC, B2M, BAG3,
BAG6, BAIAP2L2, BANK1, BARD1, BCAR1, BCL3, BCL6, BCOR, BCORL1, BLNK, BMPR1B, BRCA1, BRD4, BRSK1, BTBD10, BTK, BUB1B, C2CD4A, C2CD4B, CADM2, CALM1, CAMK1, CAMK2B, CAMKK1, CAMKV,
CAMTA1, CAMTA2, CAPZA1, CAPZA2, CASKIN1, CASKIN2, CASP1, CASP10, CASP12, CASP14, CASP2, CASP3, CASP4, CASP5, CASP7, CASP8, CASP9, CBL, CBLB, CCDC144A, CCDC144BP, CCDC144CP, CCNT1, CD2, CD2AP,
CD8A, CD96, CDC42BPG, CDK1, CDK10, CDK11A, CDK11B, CDK13, CDK14, CDK15, CDK16, CDK17, CDK2, CDK20, CDK4, CDK5, CDK6, CDK7, CDK9, CDKL1, CDKL3, CDKL4, CDKL5, CDKN2A, CDKN2B,
CDKN2C, CDKN2D, CEACAM4, CEBPB, CELF3, CHAMP1, CHD3, CHEK1, CHFR, CHUK, CILK1, CIT, CLIP3, CLIP4, CLK1, CLK4, CLNK, CLPB, CMA1, COBL, CPSF6, CRK, CRKL, CSK, CSNK1A1,
CSNK1D, CSNK1E, CSNK2A1, CSNK2A2, CSNK2A3, CTNNB1, CTSG, CTTN, CTTNBP2, CUL1, CUL3, CYLD, DAAM1, DAAM2, DAB2, DAPK1, DAPK3, DCLK1, DCLK2, DCLK3, DDR2, DGKD, DGKI, DGKZ, DIAPH1,
DLG2, DLGAP1, DLGAP2, DLGAP4, DMPK, DOCK1, DOCK3, DOK2, DST, DTX4, DYRK1A, DYRK1B, DYRK2, DYRK4, DZANK1, EFS, EGFR, EHF, EHMT1, EHMT2, ELK3, ELK4, ENAH, EP300, EP400,
EPHA4, EPHA5, EPS8L1, EPS8L2, EPS8L3, ERBB2, ERBB3, ERBB4, ERF, ERG, ERN2, ESPN, ESPNL, ESR1, ESR2, ETS1, ETS2, ETV4, ETV5, EVL, EZR, FAM110A, FANK1, FASLG, FEM1A,
FEM1B, FEM1C, FEV, FGR, FHAD1, FHL2, FMNL1, FN1, FNBP1, FNBP1L, FNBP4, FOXB2, FOXO1, FUT8, FYB1, FYN, GAB1, GAB2, GAB3, GAB4, GABBR1, GABPA, GABPB1, GABPB2, GAK,
GATA6, GGA1, GGA2, GGA3, GIT1, GIT2, GLS, GLS2, GOLGA2, GP6, GPANK1, GPKOW, GPR150, GRAP, GRAPL, GRB2, GRIK5, GRK1, GRK2, GRK4, GRK5, GRK6, GSK3A, GSK3B, GUCY2C,
GUCY2F, GZMB, HACE1, HCK, HECTD1, HEG1, HIPK1, HIPK2, HIPK3, HIPK4, HOXA3, HOXC5, HOXD8, HSH2D, HSP90AA1, HSP90AB1, HSPA4, HSPA5, HSPA8, HTT, IBTK, IGF1, IGF1R, IKBKB, IKBKE,
ILK, INF2, INPP5D, INPPL1, INVS, IRAK1, IRAK2, IRS2, IRS4, ISL1, ITCH, ITGA4, ITK, ITSN1, ITSN2, JAK1, JAK2, KALRN, KANK1, KANK2, KANK3, KANK4, KCNK15, KIDINS220, KIN,
KMT2A, KMT2B, KRIT1, LATS1, LATS2, LCK, LCP2, LDB3, LHX8, LILRB1, LIMD1, LIMK1, LIMS2, LMCD1, LMTK3, LONRF1, LRRK1, LRRK2, LTN1, LYN, MAK, MAP2K5, MAP3K1, MAP3K10, MAP3K11,
MAP3K12, MAP3K13, MAP3K19, MAP3K4, MAP3K6, MAP3K7, MAP3K8, MAP3K9, MAP4K1, MAP4K2, MAP4K3, MAP4K5, MAPK1, MAPK10, MAPK11, MAPK12, MAPK13, MAPK14, MAPK15, MAPK3, MAPK4, MAPK6, MAPK7, MAPK8, MARK3,
MAST1, MAST3, MAST4, MASTL, MBD5, MDM2, MELK, MEX3D, MIA, MIA2, MIA3, MIB1, MIB2, MID1, MID2, MINK1, MLLT10, MMP15, MNMIP1, MOK, MOS, MPHOSPH8, MPP3, MPP7, MSN,
MTPN, MYC, MYO15B, MYO16, MYO3A, MYO3B, MYOD1, NAF1, NBEAL2, NCF1B, NCF1C, NCK1, NCKIPSD, NDUFA9, NEDD9, NEK10, NEK2, NEK3, NEK4, NEK6, NEK8, NEK9, NFAT5, NFATC1, NFATC2,
NFATC3, NFKB1, NFKB2, NFKBIA, NFKBIB, NFKBID, NFKBIE, NFKBIL1, NFKBIZ, NIM1K, NLK, NOTCH1, NOTCH2, NOTCH3, NOTCH4, NPM1, NPR2, NR0B2, NR3C1, NR4A1, NR5A1, NRARP, NRBP1, NRG2, NUAK1,
NUAK2, NUDT12, OBI1, OBSCN, OPHN1, OSBPL1A, OSTF1, OTC, OTOF, OTOR, OXSR1, PAICS, PAK1, PAK2, PAK3, PAK4, PAK5, PAK6, PALS1, PCGF6, PDE4D, PDGFRB, PDPK1, PDPK2P, PELP1,
PEX10, PFAS, PGR, PHACTR2, PHETA1, PHKG1, PHKG2, PIK3AP1, PIK3C2B, PIK3R1, PIM1, PIM2, PIM3, PKHD1, PKM, PKN1, PKN2, PKN3, PLA2G6, PLCG1, PLCG2, PLEC, PLEKHG2, PLK1, PLK2,
PLK3, PLK4, PLS3, PLXNA3, PML, PNCK, POLR1G, POTEA, POTEB, POTEB2, POTEC, POTED, POTEE, POTEF, POTEG, POTEH, POTEI, POTEJ, POTEM, PPARG, PPP1CA, PPP1CB, PPP1CC, PPP1R12A, PPP1R12B,
PPP1R12C, PPP1R13B, PPP1R13L, PPP1R16A, PPP1R16B, PPP1R27, PPP2CA, PRDM15, PRICKLE1, PRICKLE2, PRKAA1, PRKACA, PRKACB, PRKACG, PRKCA, PRKCB, PRKCD, PRKCE, PRKCH, PRKCI, PRKCQ, PRKCZ, PRKD1, PRKD2, PRKG1,
PRKG2, PRKX, PRKY, PRMT8, PRPF19, PRSS55, PSKH1, PSKH2, PSMC1, PSMD1, PSMD10, PSMD4, PTK2, PTK6, PTPN14, PTPN23, PTPRN, PXN, Q5SRD3, Q5T2P9, Q66K37, R3HDM1, RAB23, RAD23B, RAF1,
RAG1, RAI14, RARA, RASA1, RASGRP4, RASSF7, RB1, RBBP6, RBL1, RBL2, RBM20, RBM27, RBPJ, RBX1, REL, RELA, RELB, REPS1, RERE, RET, RFXANK, RGL3, RIMBP2, RIMBP3, RIMBP3B,
RIMS2, RIN3, RINL, RIPK1, RIPK2, RIPK3, RIPK4, RNASEL, RNF10, RNF113B, RNF135, RNF138, RNF207, RNF32, RNF5, ROS1, RPL13, RPL24, RPS3, RPS6KA1, RPS6KA4, RPS6KB1, RPS6KC1, RPS6KL1, RRS1,
RSKR, RTN4, RXRA, SBK2, SBK3, SCAF8, SCEL, SCYL2, SEC23A, SEC31B, SENP3, SEPTIN3, SETD1A, SETD5, SETDB1, SF1, SF3B2, SF3B4, SFN, SGK1, SGK2, SGSM3, SH2B2, SH2D1B, SH2D4B,
SH2D6, SH2D7, SH3BP1, SH3BP2, SH3D19, SH3GL1, SH3GL2, SH3GL3, SH3GLB1, SH3KBP1, SH3RF2, SH3RF3, SH3YL1, SHANK1, SHANK2, SHANK3, SHF, SIK1, SIK3, SIRT1, SKAP1, SKAP2, SKIDA1, SKIL, SKP1,
SLA2, SLF1, SMAD3, SMAP2, SNCAIP, SNRK, SOCS4, SOCS5, SORBS1, SORBS2, SOS1, SOS2, SOWAHA, SOWAHB, SOWAHC, SOWAHD, SOX30, SP2, SPATA13, SPEG, SPIC, SPRR2A, SPTA1, SPTAN1, SQSTM1,
SRC, SRCIN1, SRGAP2, SRGAP3, SRMS, SRPK2, SRRM1, SSH3, STAC2, STAMBP, STAT1, STAT3, STK17A, STK17B, STK24, STK25, STK3, STK32A, STK32B, STK32C, STK33, STK35, STK36, STK38L, STK4,
STK40, STKLD1, STRADA, STRADB, SUMO1, SUMO2, SYK, SYNJ1, SYNJ2, TAMALIN, TANC1, TANC2, TAP2, TARS1, TBCK, TBPL2, TCIRG1, TEC, TERF1, TEX14, THSD4, TLK2, TNIK, TNK1, TNKS,
TNKS2, TNNI3K, TNRC18, TNS4, TONSL, TP53, TP53BP2, TP53RK, TP63, TP73, TRAF3, TRANK1, TRERF1, TRIB1, TRIB2, TRIB3, TRIM10, TRIM21, TRIM27, TRIM28, TRIM5, TRIM55, TRIM73, TRIO, TRPA1,
TRPC1, TRPC4, TRPC5, TRPC6, TRPC7, TRPV1, TRPV2, TRPV3, TRPV4, TRPV5, TRPV6, TSSK1B, TSSK2, TSSK3, TSSK4, TSSK6, TTBK1, TUBA1A, TUBA1B, TUBA1C, TUBA3C, TUBA3E, TUBA4A, TUBA4B, TUBA8,
TUBB, TUBB1, TUBB2A, TUBB2B, TUBB3, TUBB4A, TUBB4B, TUBB6, TUBB8, TUBD1, TUBE1, TUBG1, TUBG2, UACA, UBASH3B, UBC, UBD, ULK2, UNCX, USH1G, USP8, VAMP7, VARS1, VAV1, VCAM1,
VCL, VCP, VCPIP1, WAS, WASF1, WASF2, WASL, WBP11, WIPF1, WT1, WTIP, YBX3, YLPM1, YWHAB, YWHAE, YWHAG, YWHAH, YWHAQ, YWHAZ, ZCCHC14, ZDHHC13, ZDHHC17, ZFP36L2, ZNF526, ZNF787,
ZNHIT1, ZSCAN10, ZYX

Set: Monkeypox virus ankyrin-like protein
